Organism: Homo sapiens
Source: Enrichr library Jensen DISEASES Curated 2025
Set type: genes associated with a disease
Resource: http://diseases.jensenlab.org/

Genes (105):
POP1, COL11A2, COL2A1, SEC24D, CSPP1, SERPINH1, LMNA, FKBP10, TENT5A, EVC2, PPIB, TCF12, MYH3, TRPV4, POR, CYP27B1, IFITM5, TGFBR2, TRIP11, TRAPPC2, FLNA, SPG7, ASXL1, WNT1, FLNB,
FREM1, COL9A3, MEGF8, COL9A1, TGFBR1, SLC26A2, MSX2, NOG, TWIST1, SMARCAL1, TBX6, TTC21B, KDELR2, ABCC9, COL9A2, EFNB1, FGFR2, MAP3K7, FGFR3, PCNT, DYNC2H1, CYP26B1, IFT172, IFT140, P3H1,
HES7, ZMPSTE24, MBTPS2, GLI3, TMEM38B, ADAMTSL2, BMP1, IFT80, RAB23, MESD, MESP2, WDR19, COG4, CYP2R1, COL11A1, RUNX2, PLOD2, SP7, DLL3, COL1A1, MATN3, CHST3, SF3B4, PPP3CA, CCDC134,
SPARC, LRP5, SHOX, ALX4, EVC, WDR35, FGFR1, COL1A2, SKI, SFRP4, SERPINF1, SMAD6, CD96, CREB3L1, SOX9, CCN6, ANO5, RIPPLY2, COMP, CEP120, ERF, ZIC1, TAB2, P4HB, FBN1,
RECQL4, LFNG, IL11RA, PHLDB1, CRTAP

Gene set: BONE DEVELOPMENT DISEASE
